Organism: Homo sapiens
Source: miEAA, NPInter mature

microRNAs (35):
hsa-miR-23b-3p, hsa-miR-510-5p, hsa-miR-495-3p, hsa-miR-4328, hsa-miR-4264, hsa-miR-607, hsa-miR-138-2-3p, hsa-miR-548m, hsa-miR-29b-1-5p, hsa-miR-2054, hsa-miR-3126-3p, hsa-miR-130a-3p, hsa-miR-223-3p, hsa-miR-190a-5p, hsa-miR-493-3p, hsa-miR-573, hsa-miR-512-3p, hsa-miR-181d-5p, hsa-miR-181a-3p, hsa-miR-3074-3p, hsa-miR-299-3p, hsa-miR-590-3p, hsa-miR-105-3p, hsa-miR-181b-5p, hsa-miR-524-3p,
hsa-miR-561-3p, hsa-miR-181c-3p, hsa-miR-520d-3p, hsa-miR-4287, hsa-miR-1283, hsa-miR-586, hsa-miR-23a-3p, hsa-miR-29b-2-5p, hsa-miR-147a, hsa-miR-548k

microRNA set: PIGY
